Gene-disease associations from all sources, text mining included, DisGeNET
Organism: Homo sapiens
Each line gives the genes, then the name.

BARD1 -> Triple-Negative Breast Cancer Finding
CDKN2A -> Trisomy
FOXO1, CHD7 -> Trisomy 13 Syndrome
UROD, RUNX1, RUNX1T1, PIM1, LONP1 -> Trisomy 15
ADAM12 -> Trisomy 18 and Trisomy 13
CASP1, MS4A1, CES2, KRT20 -> Trisomy 1q syndrome
FLT3, KIT, MYH11, PML, CHDH -> Trisomy 22
NSD2, NELFA -> Trisomy 4p
MECP2 -> Trisomy Xq28
SLC22A4, CD274, VSIR, CD276 -> Trophoblastic tumor, epithelioid
MYD88 -> Tropical Eosinophilic Pneumonia
PRSS2 -> Tropical infectious disease
CRP -> Tropical pyomyositis
CRP, EGFR, F3 -> Trousseau's syndrome
SMOC1 -> True anophthalmia
PURA, SCN2A, FLVCR1, FAM126A, BRAT1 -> Truncal titubation
PRKAR1B, BBS9, ASPG -> Tryptophan measurement
IFNG, IFNG-AS1 -> Tsc2 Angiomyolipomas, Renal, Modifier Of
CAMP, DEFB4A, DEFB103B, DEFB103A, DEFB4B -> Tuberculid
TST, GATA3, PDE6B -> Tuberculin (skin test) positive
VEGFA -> Tuberculosis of brain
IFNG -> Tuberculosis of esophagus
MT1JP, RHOF, NCAPG2, RNF34 -> Tuberculosis of other urinary organs
IL4 -> Tuberculosis, Bovine
IFNG, TLR2 -> Tuberculosis, Female Genital
IL2 -> Tuberculosis, Laryngeal
ALB, MBL2, TLR2, CD274, PDCD1LG2 -> Tuberculosis, Miliary
IFNA1, IFNA13, IFNG -> Tuberculosis, Ocular
MUC1, MLYCD -> Tuberculosis, Oral
ESAT, IGHA1 -> Tuberculosis, Renal
COX2, PTGS2, MTCO2P12 -> Tuberculous ascites
CSF2, LAMC2 -> Tuberculum Sellae Meningioma
CYP27A1, ABCG5, ABCG8, APOE -> Tuberous xanthoma
CRP -> Tubo-ovarian abscess
CBR1, ERBB2, HPGD, PTGS2, MIR21 -> Tubular adenocarcinoma gastric
FFAR2, MLH1, MSH2 -> Tubular adenoma of colon
DPAGT1, GFPT1 -> Tubular aggregates
MUC1, NPHP1, XPNPEP3, TMEM67 -> Tubular basement membrane disintegration
CDH13, ESR1 -> Tubular breast carcinoma
ABL1 -> Tubulocystic renal cell carcinoma
